# dopamine uptake

Organism: Bos taurus
Source: Gene Ontology annotations
Aspect: biological process
Evidence codes: IDA direct assay; IEA electronic annotation

The directed movement of dopamine into a cell.

Genes annotated directly (1):
- SLC18A2 (solute carrier family 18 member A2): involved in, IDA PMID:8307150

Genes annotated directly: involved in, IEA (6):
SLC22A3 MAPK15 SLC22A1 SLC22A2 SLC6A3 SLC29A4

Further genes annotated to more specific terms (1):
- SLC6A2 (solute carrier family 6 member 2)

Identifier: GO:0090494
Parent terms: is a catecholamine uptake
Child terms with annotated genes: dopamine uptake involved in synaptic transmission (1)
